Disease: Systemic sclerosis [scleroderma]
Species: Homo sapiens
Database: DisGeNET, all sources
UMLS: C2364016
Class: Disease or Syndrome

Score below 0.1, mostly text-mined (11):
EDN1 FBL ESR1 HLA-DQB1 LTA MMP1 TNF TOP1 ERAL1 RNPC3 WDR11
